CSNK1G2 (casein kinase 1 gamma 2)
Homo sapiens, KEA3, GTEx.coexp library

Content: genes co-expressed with the kinase across GTEx samples

Co-expressed genes (300):
MORN3 KLHL10 ANKMY1 ACRV1 FAM209B IQCF3 TEX35 UBL4B NAA80 ACTRT2 RPGRIP1 BPIFA3 ISG20L2 PHF7 SOFU1 NUPR2 SUN3 IZUMO4 GGA1 FAM209A ABHD1 ZNF683 SAXO5 TTC16 C12orf42
SPATA42 TSKS CLPB PRSS55 CCIN GARIN5A CABYR FIMP1 GARIN1B TSACC LYZL2 TMEM270 TEX53 HMGB4 C10orf62 SPEM2 DSCR8 CCDC196 TEX51 CEP295NL TEX44 SMCP TEKT5 GTSF1L LYZL4
GTSF1 TMEM191A SPACA7 SAXO4 SPATA31J1 DRC5 FAM186A PHACTR2-AS1 TTLL8 TXNDC2 CALR3 SPATA3-AS1 TEX38 ARRDC5 MED26 C16orf96 MAP3K14-AS1 SMG7-AS1 DDI1 FBXO24 EFCAB6 TBATA SPACA4 TEX46 CIMIP4
CASC16 SIRPD SLFNL1 TPPP2 UBQLN3 COX8C PMFBP1 C16orf90 SPATA31D1 SPATC1 LELP1 GARIN5B SMKR1 C1orf167 RGSL1 ERICH2 FSCN3 ACTL7A PRSS54 ZC3H11D FAM186B DNAJC4 ZFAND4 HSPA1L BTG4
TULP2 ODF1 SEPTIN12 CHCT1 LRRC74A MARCHF11 CCDC27 TMCO5A TMCO2 SRRM5 EQTN DRICH1 DOT1L CCDC87 SPATA31G1 SPATA31F1 CFAP184 ODF2 TBC1D21 LEMD1 IRAG1-AS1 TESMIN GOLGA6L7 SPATA32 PRR30
SPATA31D5P SPATA33 SCP2D1 TTC21A IQCF1 SUN5 DSCR9 MRGBP LINC02583 CRISP2 TMEM239 RNF133 ROPN1L BRWD1-AS2 ADAD2 BOD1L2 GAPDHS EGLN2 PGK2 CCDC182 ACTL9 PCYT2 PROCA1 SPATA3 SPACA3
GSG1 SPMAP2 CATSPERG SRRM2-AS1 LINC00658 H1-7 PRR22 FBRS RGS22 CIMIP2A PFN4 MMEL1 YBX2 SPATA46 SPATA31C1 NELFE DAB1-AS1 ALKBH7 ZNRF4 ACRBP C16orf82 MISFA SPATA19 ADAM29 NSUN4
FAM229A FAM238A LINC00642 CBY2 DDX39A RPL10L TEKT3 CCDC116 CATSPER4 STPG3 GOLGA2P9 PRSS37 ZBTB20-AS1 ARMC12 DNAJC5B FAM217A CCDC188 SOX30 TSPAN16 GARIN3 GGN PWRN2 PDCL2 TNP1 CMTM2
C3orf22 PRM1 NT5C1B ZMYND15 RFPL3S OR2H1 CATSPER1 IQCF2 RBAKDN LINC01471 ACSBG2 SPATA12 GK3 LEF1-AS1 TCP11 RNF148 LRWD1 ELOF1 FNDC11 FAM221B CCDC185 LINC01095 CATSPERZ RNF138 SPPL2C
PABPC3 TIMD4 TTLL13 CMTM1 PCSK4 ACR TTLL10 ZNF646 IZUMO2 TBC1D28 LINC02901 ITPRIPL1 SAXO1 CCDC70 RBMXL2 ADIG FANCD2OS C11orf65 VWA3B OAZ3 CFAP100-DT LINC00347 SYCE3 SPEM1 TSGA13
TEKTL1 ACTL10 MACROD2-AS1 DNAJB3P FNDC8 CNBD2 DNAJB8 CCER1 LRRC27 PPM1G NUTM1 GALNTL5 BANF2 IRGC CDIPTOSP CPA5 ACTL7B SLC22A14 CCDC157 IQCN SHARPIN IGSF11-AS1 TMEM210 LINC00927 IL13
PHKG2 PPP6R1 DEUP1 MARCHF10 SPATA31C2 C8orf74 GPR137 LINC01191 C5orf58 CFAP97D1 LRRC36 C20orf141 FSCB LINC01304 WBP2NL CSMD2-AS1 TMEM191C SPACA1 JARID2-AS1 VRK3 LYZL1 LRRC18 LINC00917 FTMT RNF151
